Organism: Homo sapiens
Source: DisGeNET, all sources
Class: Disease or Syndrome

Score 0.3 or more (67):
- LDLR (low density lipoprotein receptor)
- AGER (advanced glycosylation end-product specific receptor)
- AGT (angiotensinogen)
- HP (haptoglobin)
- SIRT1 (sirtuin 1)
- PPARG (peroxisome proliferator activated receptor gamma)
- CYP27A1 (cytochrome P450 family 27 subfamily A member 1)
- ABCA1 (ATP binding cassette subfamily A member 1)
- ALOX5 (arachidonate 5-lipoxygenase)
- ALOX15 (arachidonate 15-lipoxygenase)
- APOA4 (apolipoprotein A4)
- APOE (apolipoprotein E)
- CAV1 (caveolin 1)
- CETP (cholesteryl ester transfer protein)
- CRP (C-reactive protein)
- CYBA (cytochrome b-245 alpha chain)
- ESR1 (estrogen receptor 1)
- ICAM1 (intercellular adhesion molecule 1)
- IFNG (interferon gamma)
- IL6 (interleukin 6)
- LPA (lipoprotein(a))
- MMP1 (matrix metallopeptidase 1)
- NOS3 (nitric oxide synthase 3)
- SERPINE1 (serpin family E member 1)
- PLA2G2A (phospholipase A2 group IIA)
- PON1 (paraoxonase 1)
- PTGS2 (prostaglandin-endoperoxide synthase 2)
- CCL2 (C-C motif chemokine ligand 2)
- STAT3 (signal transducer and activator of transcription 3)
- TLR4 (toll like receptor 4)
- TNF (tumor necrosis factor)
- VCAM1 (vascular cell adhesion molecule 1)
- VEGFA (vascular endothelial growth factor A)
- ADIPOQ (adiponectin, C1Q and collagen domain containing)
- GSTM1 (glutathione S-transferase mu 1)
- ALOX5AP (arachidonate 5-lipoxygenase activating protein)
- CNR2 (cannabinoid receptor 2)
- PLAT (plasminogen activator, tissue type)
- SOCS3 (suppressor of cytokine signaling 3)
- AHR (aryl hydrocarbon receptor)
- SOD1 (superoxide dismutase 1)
- ABCG5 (ATP binding cassette subfamily G member 5)
- PARP1 (poly(ADP-ribose) polymerase 1)
- NOS2 (nitric oxide synthase 2)
- NR1H4 (nuclear receptor subfamily 1 group H member 4)
- IGF2 (insulin like growth factor 2)
- LTA4H (leukotriene A4 hydrolase)
- CCL4 (C-C motif chemokine ligand 4)
- SOD2 (superoxide dismutase 2)
- FASLG (Fas ligand)
- BCL3 (BCL3 transcription coactivator)
- HRH1 (histamine receptor H1)
- HSPA1B (heat shock protein family A (Hsp70) member 1B)
- NECTIN2 (nectin cell adhesion molecule 2)
- CCL3 (C-C motif chemokine ligand 3)
- TRPV1 (transient receptor potential cation channel subfamily V member 1)
- TRIM28 (tripartite motif containing 28)
- CELA2A (chymotrypsin like elastase 2A)
- CD36 (CD36 molecule (CD36 blood group))
- CD40 (CD40 molecule)
- CD40LG (CD40 ligand)
- HMGB1 (high mobility group box 1)
- IL18 (interleukin 18)
- MMP2 (matrix metallopeptidase 2)
- NPC1 (NPC intracellular cholesterol transporter 1)
- SELP (selectin P)
- TTPA (alpha tocopherol transfer protein)

Score 0.1 to 0.3 (172):
CLU CASP3 F2 CASR FAS LCAT LMNA LDLRAP1 ENPP1 ENG FOS WRN SLC17A4 AGTR1 AGXT AHSG AKT1 ALB ANGPT1 ANGPT2 APOA1 APOA2 APOB APOC3 APOH
ABCC6 ATM VPS51 CAD CD14 SCARB1 CD44 CDKN2A CHI3L1 CCR5 COL3A1 CRK MAPK14 CST3 CX3CR1 ACE DECR1 DNMT1 DPP4 EDN1 EGR1 ELN F3 FABP4 FN1
GABPA GCG GGCX GLP1R HGD HIF1A HMOX1 HSPD1 IGF1 IL1A IL1B CXCL8 IL10 IL17A LEP LGALS3 LPL LRP1 MBL2 MEFV MMP3 MMP9 MMP12 MPO MTHFR
NFE2L2 NPY NOTCH3 OLR1 TNFRSF11B PAPPA PECAM1 PIK3CA PIK3CB PIK3CD PIK3CG PLA2G1B PLG PLTP PON2 PPARA PPIA PRKAA1 PRKAA2 PRKAB1 MAPK1 PTX3 MOK REN SORT1
SAA1 CX3CL1 CXCL12 SELE SLC5A2 SPP1 SREBF2 TGFB1 TGFBR3 THBS1 TLR2 TM7SF2 TP53 TNFSF4 TXN UCP2 VWF ALMS1 CXCR4 PLA2G7 AIMP2 FGF23 PLA2G10 BANF1 NR1I2
XPR1 KLF4 KL LIPG GRAP2 ABCG1 NR1H3 KLF2 CFDP1 AGPAT2 AHSA1 UTS2 ADAMTS7 SAMD4A SMUG1 RNF19A POLDIP2 FGF21 BSCL2 IL37 ANGPTL3 NOX4 FOXP3 ANGPTL4 HSPA14
TET2 PINX1 CHDH APOM RETN CXCL16 ACE2 EHMT1 LPAL2 ANGPTL6 ANTXR1 IL33 NLRP3 PCSK9 CAVIN1 MIR126 MIR155 MIR21 MIR33A CCR2 CDKN2B-AS1 ZGLP1

Score below 0.1, mostly text-mined (1804):
ALDH2, ANPEP, BSG, CTSS, EDNRA, ESR2, GJA4, TNC, TNFRSF9, INSR, MT-CO2, MYD88, MAPK3, SLC2A1, APOL1, CXCR6, GPR162, SOST, HAMP, APOA5, MALAT1, MIR145, MIR221, MTCO2P12, ACAT1,
ACTB, CASP1, CD68, CCN2, MTOR, HMGCR, IL4, ITGAX, LCN2, LTA, PON3, PPARD, S100A12, CCL5, ADAM17, USF1, WNT5A, YWHAZ, PADI4, IL23A, CIMT, MIR146A, MIR223, ACACA, ADRA2B,
AKR1B1, APRT, BCL2, TSPO, CD34, FCGR3A, FGF2, FOXO1, NR4A1, HSPB1, HSPB2, KDR, MFAP1, NR3C2, RENBP, ROS1, SFTPD, SOAT1, STAT1, TCF7L2, BECN1, HSPB3, GDF15, BMS1, ABCB6,
NAMPT, PTPN22, ACKR3, PLB1, SGMS2, COPD, MIR27A, ADRA1A, BGLAP, BGN, BRS3, CAMP, CAT, CSF2, VCAN, F2RL1, FOXO3, GPR42, GSTT1, HGF, HSD11B1, HSPA4, IFNA1, IFNA13, IL2RA,
INS, ITGB2, JAK2, LIPC, MMP13, P2RY2, PDE4D, LGMN, PTH, RARRES2, SAA2, SELPLG, SSTR4, TFPI, TIMP1, TRAF6, TFEB, TFPI2, PLPP3, TNFSF10, APLN, SQSTM1, LPAR2, CLOCK, HDAC9,
HPSE, F11R, TREM1, GAS5, FTO, PGR-AS1, ABO, ALOX15B, APP, ARG1, CD1D, CDKN2B, CHIT1, CCR7, CTNNB1, CYBB, ECE1, EGFR, EPRS1, EZH2, F2R, FCGR3B, FMO3, GH1, GNB3,
GPX1, GRN, CXCL1, HSPG2, IGF1R, ISG20, KNG1, MGP, MIF, MMP8, NOTCH1, NT5E, P2RX7, PF4, PGF, MAPK8, PTEN, S100A8, SCD, CCL11, SREBF1, TERT, THBD, TNFRSF1A, VLDLR,
PLA2G6, AOC3, SLC33A1, IL32, NTN1, MMRN1, SIRT3, TOR2A, ADIPOR1, TNFRSF12A, TUG1, MYDGF, ABCG8, DHX40, PDGFD, C1QTNF9, MIRLET7G, MIR122, MIR217, MIR29A, MIR34A, ACLY, PLIN2, ADM, APLNR,
AIF1, AQP1, BMAL1, BMP2, DDR1, ENTPD1, CD47, CD59, CES1, CHRM3, LTB4R, COMP, CP, CTH, CYP2C9, S1PR1, ELANE, ELAVL2, EPHB2, EPHX2, F10, FCGR2A, FLNA, FLT1, FPR2,
GAS6, GCH1, GHSR, GJA1, GTF2H1, CFH, HFE, CCN1, IL1RN, IL6ST, IL9, IL13, IDO1, IRAK1, LOX, LRP6, MAP3K5, MFGE8, MMP14, MSR1, MTTP, RNR2, NFKB1, NOS1, P4HB,
FURIN, PDZK1, SERPINF1, PKM, PLAU, PTGIR, PTGS1, RBP4, RYR3, S100A9, SHBG, SLC9A1, SMPD1, TCF21, TIMP3, TNFRSF4, UCP1, VIM, VTN, CNBP, SOCS1, IRS2, TNFSF12, CD163, MAP4K4,
ADAMTS4, LPCAT3, KHDRBS1, TNFSF13B, PPARGC1A, DKK1, NUP62, SGSM3, IL19, DCTN4, TLR7, SIRT6, GHRL, IL17D, ANGPTL8, TRIB3, NOD2, IL25, VKORC1, ADIPOR2, DNER, MYOCD, KLF14, IL23R, PHACTR1,
IL27, OR10A4, MIR17, MIR19B1, MIR210, MIR24-1, MIR30C1, MIR30C2, MIR590, ADAM8, ADAM10, ADD1, ANXA1, ANXA5, AOC2, APCS, APOBEC1, AR, B2M, BMP4, KLF5, BTF3P11, CA2, SLC25A20, CBS,
CD5L, CTSD, CTSK, CXADR, CYP2B6, DCN, HBEGF, DUSP1, EGF, EPHA2, ELK1, EVPL, F5, FABP5, ACSL1, PTK2B, FBN1, FGF13, FSHMD1A, GC, GIP, GPI, GSK3B, HABP2, SERPIND1,
HLA-C, HSPA5, HSP90AA1, ID3, IKBKB, IL15, IRF1, IRF6, ITGA2B, ITGB3, KIT, LEPR, LIPA, MAOA, MAS1, MAZ, MRC1, MT2A, MT-CO1, MYC, MYLK, NPPB, NPPC, PRDX1, PIN1,
MAP2K1, PROS1, PTGDS, PTPN1, ROCK1, S100B, CCL22, SFRP5, SORL1, STAT4, SYK, TAGLN, TIE1, TLR5, CRISP2, VDR, XBP1, XDH, LRP8, NR4A3, SEMA7A, TNFSF11, STC2, MBTPS1, ADAM15,
CREG1, GAL3ST1, NOS1AP, PCLAF, TNFSF15, YAP1, MERTK, SLC35A1, OGA, ADAMTS13, CAPN10, NISCH, SCAP, ANGPTL2, NOX1, HPGDS, SETD2, RMC1, DYM, CASZ1, SLC52A1, MEG3, BATF3, PNPLA2, NCEH1,
SEMA6A, JCAD, TRPV4, SP6, IL38, PSRC1, ESAM, GPBAR1, KIF6, NEAT1, HCAR2, MIR10A, MIR143, MIR144, MIR19A, MIR20A, MIR212, MIR216A, MIR222, MIR98, TNFSF12-TNFSF13, MIAT, MIR377, MIR497, MIR33B,
LINC01672, LOC102724560, TP53COR1, APOA1-AS, CST12P, ABCA4, ACP3, ADA, ADK, ADRB2, ACAN, JAG1, AGTR2, AKT2, APC, BIRC3, RHOA, ARR3, BCR, BMP7, BRCA1, C1QBP, C3, CACNA1C, CAPN1,
CAST, CASP9, CD28, CD69, CDH5, CDKN1A, CDKN1B, CEL, CTSC, CHGA, CHRNA4, CISH, CLIC1, CCR3, CMKLR1, CNN2, CNP, CNR1, COL4A1, COL15A1, COMT, COX8A, CPB2, CR1, CSF1,
CTF1, CTSL, CYP1A1, CYP1A2, CYP2J2, CYP7A1, CYP19A1, DAB2, DBP, DNAH8, DNASE1, ATN1, DSC1, DSPP, EDA, LPAR1, EPHA1, EPO, ERG, F7, F13A1, FABP2, FBN2, FCGR2B, FGB,
FGF1, FGFR1, FGG, FOLR2, GAST, MSTN, GHRHR, GJA5, GLO1, GOT2, GPER1, NR3C1, CXCL2, GUCY1A1, GZMB, HDAC1, NRG1, HMGA1, HNF4A, HSPA1A, IRF8, IGFBP1, IGFBP3, IGFBP7, IL5,
IL6R, CXCR2, CXCL10, INPP5D, IRF5, IRS1, ITGAV, RPSA, LGALS3BP, LIF, LPP, LRP2, NAA10, SMAD3, SMAD7, MC1R, MCAM, FOXO4, MMP7, MSRA, MYH11, NEU1, CCN3, NPPA, NPR3,
OGG1, OGN, OSM, PCSK6, PAEP, PDGFB, PLA2G4A, PLAUR, PLIN1, PLXNA2, PPBP, PRKAR1A, MAPK7, PROC, PRTN3, PTAFR, RAG1, RARA, RCN2, RELA, RORA, RPS19, RXRA, S100A1, CCL18,
CCL19, CCL21, ST3GAL4, SNAI2, SIGLEC1, SPG7, SRI, ST2, STAT6, STK11, SYT1, HNF1A, TFAP2A, NR2F2, TGM2, THBS4, TLR3, TNFRSF1B, TRPC3, TTR, TUFM, VCL, XIST, ZFP36, TAM,
SOAT2, RGS5, PDE5A, TNFSF14, TNFSF9, RIPK2, HDAC3, LDB2, TBX18, AIMP1, AIM2, IL27RA, ROCK2, ADAMTS3, CCL4L2, NCOR1, PIEZO1, MAGI2, WDR1, NR1I3, HDAC5, PDCD6IP, ABI2, TRIM13, PRG4,
GDF11, ZMPSTE24, NOD1, TXNIP, POSTN, NFAT5, NOXA1, COPS5, RIPK3, ZHX2, KLRK1, PALLD, KDM6B, MPRIP, PMPCA, ARL6IP1, PLA2G15, POU2F3, ABCA12, HSPB8, SLC17A5, GREM1, FOXP1, DKK3, PALD1,
INTU, NAAA, RGCC, NPC1L1, PADI1, IL20, MBL3P, TMED7, IRAK4, ZC3HC1, TLR9, SOX18, SAMD9, SELENOS, DEFB103B, ACSS2, PLAAT1, AS3MT, AHRR, RNF213, NGB, NIF3L1, CLEC7A, GORASP1, PDIA2,
WNK1, ELOVL6, NOX5, ADAM33, COL18A1, SESN2, ARID5B, HHIPL1, KISS1R, SPZ1, ACCS, ADTRP, HAVCR2, GFM1, TSLP, NEXN, ORMDL3, C1QTNF6, TNFRSF13C, EARS2, OSCAR, OSCP1, NAXE, SLCO6A1, ACTRT1,
CCDC80, DAB2IP, PRSS55, GPIHBP1, FFAR4, NANOS3, IRGM, TICAM2, IRF2BP2, GSTK1, NEXN-AS1, MIA3, CCL4L1, C1QL3, MIRLET7B, MIR10B, MIR134, MIR142, MIR150, MIR152, MIR181A2, MIR206, MIR23B, MIR25, MIR29B1,
MIR29B2, MIR30E, MIR99A, DEFB103A, PLIN5, MIR133B, MIR135B, MIR148B, MIR375, MIR146B, MIR499A, UCA1, CXADRP1, NCF1, MIR652, HOTAIR, HLP, TMED7-TICAM2, SNHG16, KLRC4-KLRK1, LINC-ROR, LARP1BP2, RNU6-392P, RN7SL263P, LOC107985770,
H3P31, A2M, NAT2, SERPINA3, ABR, ACP1, ACP5, ACTA2, ADCY8, ADCY9, ADCYAP1, ADH5, ADRB3, AP2A1, AGRP, NR0B1, AHCY, ALCAM, ABCD1, ALOX12, ALPL, AMH, ANXA2, APEX1, XIAP,
APOC1, APOC2, KLK3, ARSB, STS, ARSL, ASS1, ATF4, ATIC, ATOH1, ATOX1, ATP2B1, ATP7A, AZGP1, AZU1, BAX, CCND1, BDKRB2, BDNF, CEACAM1, BIK, PRDM1, BLM, SERPING1, CA1,
CALR, CALU, CANX, CAPG, RUNX2, KRIT1, CD19, MS4A1, CD27, CD80, CD86, CD70, CD74, CD81, CDC42, CDH1, CDH13, CDK2, CDK5, CDK9, CDKN1C, CEBPA, CEBPB, LYST, CHRNA5,
CLCN2, CMA1, CCR6, CCR8, COL1A2, CORT, CLDN7, CPOX, CPT2, CREB1, ATF2, CRMP1, CRY1, CRYGD, CSF1R, CSF2RB, CSF3, NKX2-5, CTBS, CTNND1, CTPS1, CTSB, CTSG, CYLD, CYP2C19,
CYP2C8, CYP2D6, CYP2E1, CYP3A4, CYP3A5, CYP26A1, CYP27B1, DAG1, BRINP1, DBN1, GADD45A, DDIT3, DEFB4A, DHCR7, DHCR24, NQO1, DIO2, DLD, DMD, DMRT1, DNMT3B, RCAN1, DUSP5, EBF1, TYMP,
EDN3, EDNRB, EEF1B2P2, EFNB1, ELAVL1, MARK2, EMP1, EPAS1, EREG, ERN1, ETS1, F11, F12, FABP3, FAP, FAT1, FBLN2, FDPS, FGA, FGF12, FGFR4, FHL2, VEGFD, FOXM1, FLT4,
FMOD, FOSB, NR5A2, FTH1, FUT3, FUT7, FUT8, ACKR1, FYN, LRRC32, GATA2, GATA4, GCGR, GCK, GCKR, NR6A1, GDF2, GFER, GCLM, GLI2, GLRX, GOLGB1, GP1BA, CXCR3, LPAR4,
GPR39, FFAR1, GPX4, GSR, GSTM2, GTF3A, GTS, GYPC, HAL, HAS2, HAS3, HCRT, HDC, HDLBP, HLA-A, HLA-B, FOXA3, HNRNPU, HOXA1, HOXB9, HPX, HRH2, HES1, HSF1, HSPA2,
ID1, IDH2, IFI27, IGF2R, IGFBP5, IGHE, IGHG3, IGSF1, IL2, IL7, IL11, ILK, IRF2, IRF3, ITGA2, ITGA5, ITGAD, ITGAE, ITGAL, ITGAM, ITGB4, ITGB5, ITIH4, ITPR1, ITPR2,
ITPR3, IVD, JUN, JUNB, JUND, JUP, KCNJ11, KCNMB1, KISS1, KLK1, KPNA3, KPNA4, LAD1, LAG3, LAIR1, LBP, LBR, LDHA, LECT2, LIPE, FADS1, LMNB1, LRP5, LSAMP, LTB,
LUM, CD180, LYZ, SMAD1, MC4R, MCL1, MCM3, CD46, SMCP, MDK, MDM2, MECP2, MEF2A, MEF2C, CD99, CXCL9, MAP3K10, KMT2A, MMP10, MMP11, MMP17, MNDA, ABCC1, MST1, MST1R,
MT1F, MTAP, MT-CYB, NR4A2, MTRR, MT-TL1, MT-TL2, MUC1, MYH9, NAGLU, NBL1, NBN, NCF2, NDUFA2, NDUFAB1, NEDD4, NF1, NFIA, NFE2, NFKB2, NFKBIA, NGFR, NINJ2, NME2, NNMT,
NOP2, NOTCH2, PNP, SLC11A2, NRF1, YBX1, ROR2, DDR2, OPRK1, SLC67A1, OSBP, P2RX1, P2RX3, P2RX4, P2RX5, P2RY1, PEBP1, PAH, PAK1, CNTN3, PC, PCDH8, PCNA, PCOLCE, PCOS1,
PCP4, PCSK1, PCSK5, PDE1A, PDE4A, PDE9A, PDGFA, PDGFRB, PDK1, PDK4, SLC26A4, PGC, SERPINA1, SERPINB9, PIP, PITX2, PITX3, PLAG1, SERPINF2, PRRX1, PODXL, POMC, POU2F1, MED1, PPP1R1A,
PPP2R2A, PTPA, PREP, PRKCA, PRKCB, MAPK9, MAP2K7, PRL, PRNP, PROX1, RELN, PSMA6, PSMB8, PSMC5, PSMD7, PSMD9, PTBP1, PTGER3, PTGER4, PTGIS, PTHLH, PTN, PTPN2, PTPN6, PTPN11,
PTPRF, PVR, NECTIN1, RAC1, RAC2, RAG2, RARB, RASA1, RASGRF1, REG1A, RFC1, RFC2, RFX1, RFX5, RGS1, RGS2, RGS3, RGS7, RHEBP1, RLN2, RNASE1, RNASE3, RPS6KA1, S100A7, SAA3P,
TSPAN31, SAT1, SCN7A, SCP2, CCL1, CCL7, CCL8, CCL17, CCL20, CCL23, CCL25, SDC1, SDC4, SELL, SFRP4, SRSF1, SRSF2, SGCB, SHC1, ST6GAL1, ST8SIA1, SKP2, SLC3A2, SLC6A4, SLC6A8,
SLC8A1, SLC12A3, SLC22A1, SLPI, SMARCA4, SMN1, SMN2, SMPD2, SMS, SNAI1, SNTB2, SOD3, SOS1, SP1, SPARC, SPI1, SRC, SRY, TRIM21, SSBP1, SSRP1, SST, SSTR2, ST14, STAR,
STIM1, AURKA, SULT2A1, ABCC8, TAC1, MAP3K7, TAFAZZIN, TBXA2R, TBXAS1, ZEB1, TCF15, TRBV20OR9-2, TDO2, TEK, TFAM, TFRC, TGFB1I1, TGFB2, TGFBI, THM, THY1, TLR1, TNFAIP6, TNNI3, TNNT2,
TP73, TPH1, TPI1, TPM2, TPO, TPT1, HSP90B1, TRAF1, TRAF2, TRL-TAG1-1, TRPC1, TRPC5, TRPC6, TSC1, TWIST1, TXNRD1, TYROBP, SUMO1, UMOD, UTRN, VARS1, VAV1, VAV2, VIP, BEST1,
ZNF148, ZNF202, NPHS2, LEPQTL1, FZD5, SCG2, ARHGEF5, ADAM12, KMT2D, AAAS, HMGA2, SLC7A5, NRIP1, GATD3, KDM5D, H4C9, BRAP, H4C1, H4C4, H4C6, H4C12, H4C11, H4C3, H4C8, H4C2,
H4C5, H4C13, H4C14, NR0B2, PPM1D, PIK3R3, HAT1, CYP4F2, DENR, PLA2G4C, TP63, DYNLL1, VAMP8, DGAT1, TNFRSF25, TNFSF13, ADAM9, TNFRSF14, TNFRSF6B, TNFRSF11A, SUCLA2, NRP1, CCN5, HCAR3, ALKBH1,
VNN1, SPHK1, SGPL1, TIMELESS, PHOX2B, TRPA1, SELENBP1, KALRN, CH25H, ARTN, PSTPIP2, CLDN1, SLC16A3, P2RX6, ARHGEF1, PDCD5, HGS, TMSB10, IL33R, OSMR, ARHGEF2, MAGI1, PDLIM7, COPB2, GPR55,
SLIT2, PPIG, COX5A, FADS2, ABCG2, GSTO1, PCYT1B, CHST3, ATG5, ADAMTS1, NPEPPS, PTGES, CXCL14, H6PD, GOSR2, NR1D1, AKAP12, TRAF4, PHF14, KDM4A, ECE2, SEMA3E, DOCK4, KMT2B, ATG13,
MTSS1, MAML1, TRIM14, ELMO1, MFN2, MAFB, DLEC1, HS3ST1, MVP, FGF19, RCE1, KCNE2, SCO2, AKT3, HDAC6, SH2B3, PARP3, DNM1L, IL18BP, ZNF263, EBI3, ATP6AP2, SORBS3, PRMT3, PSME3,
MPZL2, KLRG1, RABEPK, SPRY1, FSTL3, STUB1, TCIRG1, LANCL1, TLR6, MICU1, DLC1, PEMT, SPON2, LYPLA1, C1D, VAV3, FST, CAP1, CREB3, STK25, SEMA4D, KAT5, ATG7, ZNRD2, PROCR,
PRDX4, HTATIP2, CXCL13, TXNRD2, PDLIM5, HEXIM1, CAMKK2, CTCF, DCTN6, TRAF3IP2, NES, MTHFD2, CYSLTR1, CCR9, FRS2, LILRB1, USP20, MALT1, BRD8, EBNA1BP2, LILRB4, ABHD2, KERA, ESM1, ADAMTS5,
CIT, WDHD1, SLC2A6, SNF8, COPE, ACOT7, MGLL, CARD8, SIRT2, P2RX2, MYH15, STAB1, MLC1, NBEAL2, PACS2, MCF2L, SASH1, KCNH4, TRAM1, CES3, SRRM2, CLCF1, NNT, MMD, PIK3R5,
SLC16A8, ATP6V0A2, DDAH2, DDAH1, CARHSP1, PATZ1, CLEC5A, DAPK2, BACE1, EID1, PANX1, ZNF318, GCA, LMOD1, BAMBI, PART1, POT1, CLIC4, WWTR1, PNKD, ADGRA2, CHMP2B, TMEM98, APPL1, ARHGEF26,
TES, CLEC4E, FBXO8, FBXO3, PLA2G2D, PCOLCE2, HAVCR1, RNU1-1, HBP1, FETUB, SLC39A1, SIGLEC9, IL17B, PDCD4, RBMS3, BHLHE22, IGLV2-18, IGKV2D-29, KLF15, PYCARD, BRD7, CD274, ICOS, HILPDA, OSGIN1,
PSAT1, SLC40A1, PLA2G3, IL22, TRAT1, MLXIPL, INSIG2, EGFL7, PLEKHO1, GP6, MZB1, TLR8, SIRT7, UFM1, NBAS, INPP5K, TM6SF2, PTOV1, P2RY13, NANS, TOLLIP, KRT20, SMOX, CCHCR1, DLL4,
PGPEP1, DPP8, CDKAL1, TESC, MOCOS, ATG16L1, RCBTB1, CSGALNACT2, SMPD3, SOX6, NSUN5, LRP2BP, ADCY10, CISD1, KMT2E, ZC4H2, APOBR, PDGFC, TRPV5, LTB4R2, CYP26B1, SLC2A9, SUCNR1, SLC2A4RG, SPHK2,
LGALS14, ANKS1B, PNO1, FAM20C, AKR1B10, TBX20, CD248, JPH3, STRIP2, MRTFA, CIP2A, MARK4, CCAR2, SLAMF7, IL21, SIGIRR, SENP2, CPAT1, CIDEC, SAMSN1, SLC39A8, CARD9, ROBO3, ARHGEF28, FBRS,
P2RY12, AGXT2, PINK1, UBE2Z, AUNIP, METRN, KCTD15, FA2H, SLC52A2, HMBOX1, TIPE2, RHBDF2, PPP1R3B, STEAP4, ADM2, NAA25, PNPLA3, SPX, APOL6, COLEC12, PLA2G12A, ARHGAP24, MFRP, JAM3, TAF3,
CCDC8, MINDY4, AKT1S1, LCOR, MAK16, RETNLB, CREB3L3, ORAI1, HSH2D, ABCC11, DCLK3, WNT3A, SAMD1, DPP9, RSAD2, WDR20, GGTLC1, CACNA2D4, ARHGAP18, CLEC6A, MUC16, EGLN3, IL17F, CYGB, OSBPL1A,
OSBPL8, C1QTNF1, C1QTNF5, TADA1, PRAP1, H4C16, TDRD9, SLC5A10, TIPE1, PODN, TMEM18, KCNH8, MAGEC3, MAGEE2, GPR119, ZBTB46, TRPM6, SIRPA, SERPINA12, PWAR1, NRG4, IL34, PDIK1L, BPIFB4, BTLA,
AMOT, MIR124-1HG, MARCHF10, PAQR7, ADAMTS18, PAOX, MLKL, TET3, UNC5B, HYLS1, MPEG1, ZEB1-AS1, LINC00305, FNDC5, UTS2B, SGMS1, H19, CLEC9A, HCCAT5, SCARA5, S100A7A, CLEC4D, MMS, ENPP7, NANOS2,
BRINP3, ARMH1, LINC00299, ARSI, ACER2, GOLGA6A, FCRL6, ENHO, TBPL2, C1QTNF12, SNX19, HACD4, LINC01194, MIR100, MIR107, MIR125A, MIR127, MIR136, MIR140, MIR148A, MIR149, MIR15A, MIR18A, MIR182, MIR183,
MIR185, MIR188, MIR192, MIR199A1, MIR199A2, MIR205, MIR214, MIR22, MIR224, MIR23A, MIR27B, MIR28, MIR296, MIR29C, MIR302A, MIR17HG, MIR328, MIR330, MIR335, MIR338, MIR342, MIR370, MIR378A, MIR449A, H4C15,
MIR362, MIR18B, MIR431, HNP1, MIR451A, MIR410, MIR489, MIR490, MIR492, MIR494, MIR519D, MIR505, FIQTL1, MIR486-1, MIR455, LEF1-AS1, ECSCR, NORAD, SFTPA1, NME1-NME2, MIR575, MIR612, MIR647, POTEF, SFTPA2,
MIR758, PSS, TLX1NB, MIR876, C20orf181, HOXA-AS3, CASC11, DEFB4B, MIR664A, AAA1, MIR3188, OCLN, MICA, MICOS10-NBL1, P2RX5-TAX1BP3, MIR4463, HIF1A-AS1, GATD3B, LOC102724197, CDR1-AS, MIR222HG, SIRT1-AS, GSC-DT, MASCRNA, LINC02605,
LNCRNA-ATB, H3P23, H3P28, H3P10

Disease: Atherosclerosis
UMLS: C0004153
